hsa-miR-335-5p (part 2 of 2)
Homo sapiens, DIANA-TarBase v9

Targets supported by Microarrays, continued:
PROX2, PRPF40B, PRR15L, PRR35, PRRG2, PRSS53, PRSS59P, PRSS8, PSG11, PSORS1C1, PSPN, PTAFR, PTGDS, PTGES, PTGS2, PTH, PTH2, PTK2B, PTPN14, PTPN7, PTPRA, PTPRE, PTPRH, PTPRJ, PTPRM,
PTPRN2, PTPRT, PTPRU, PUS10, PXYLP1, PYGB, PYGM, PYROXD1, PYROXD2, QPRT, R3HDML, RAB11FIP1, RAB26, RAB37, RAB3C, RAB3D, RAB40A, RAB4B, RAB6A, RADX, RALGAPA2, RALGDS, RALGPS2, RAPGEF2, RAPGEF3,
RAPGEF4, RARG, RARRES2, RASA2, RASA3, RASA4B, RASD1, RASGEF1A, RASGEF1B, RASGEF1C, RASGRP1, RASIP1, RASL10A, RASSF6, RASSF8, RBCK1, RBM43, RBM46, RBM47, RBMY1A1, RBMY1B, RBMY1D, RBMY1E, RBMY1F, RBMY1HP,
RBMY1J, RBMY2CP, RBMY2DP, RBMY2MP, RBP1, RCAN1, RCN1P1, RCSD1, RCVRN, RDH5, RECK, REDIC1, REEP3, REM1, REN, REPS2, RERG, RERGL, RESF1, REST, RFTN2, RFX2, RFX3, RGCC, RGPD1,
RGPD2, RGPD3, RGPD4, RGPD8, RGS13, RGS18, RGS22, RGS7BP, RGS8, RGSL1, RHOB, RHOBTB1, RHOQ, RHOT1, RIIAD1, RIPOR3, RIPPLY2, RNASE2, RNASE4, RNASEL, RNF121, RNF157, RNF175, RNF183, RNF186,
RNF19B, RNF38, RNF43, RNF44, RNU4-82P, RNU6-101P, RNU6-767P, RNU6-82P, ROBO4, ROR2, RORA, RORB, RORC, RP1, RP1L1, RPE65, RPH3AL, RPL10P10, RPL6P17, RPL7P25, RPS6KA1, RPS6KA2, RPS6KA6, RRAD, RRBP1,
RSPH4A, RSPH9, RSPO1, RSPO2, RSPO3, RSPO4, RTBDN, RTN2, RTP1, RUBCNL, RUFY2, RUNDC3B, RXFP3, RXRB, S100A5, S100Z, SACK1B, SAG, SALL4, SAMD8, SATB1, SC5D, SCAMP1, SCAND2P, SCARA5,
SCG3, SCGB1D1, SCGB2A2, SCGB3A1, SCIMP, SCIN, SCN3B, SCN4A, SCN9A, SCNN1D, SCP2D1, SCRG1, SDC3, SDCCAG8, SDF2L1, SDR16C5, SEC14L3, SEC14L4, SEC16B, SEC24D, SELENBP1, SELPLG, SEMA3B, SEMA4B, SEMA4D,
SEPTIN1, SEPTIN4, SEPTIN5, SEPTIN7P13, SERINC2, SERPINA1, SERPINA3, SERPINB1, SERPINB10, SERPINB5, SERPINB9, SERPIND1, SERPINF1, SERPING1, SESN2, SETX, SFRP1, SFTPD, SGCD, SH2B3, SH2D3C, SH2D6, SH3BP1, SH3PXD2A, SH3PXD2B,
SH3TC2, SHANK1, SHC3, SHC4, SHH, SHISA4, SHISAL1, SHOC1, SHOC2, SHROOM4, SIGIRR, SIGLEC16, SIGLEC5, SIGLEC8, SIN3B, SIRT5, SIRT7, SIX6, SKAP2, SLA2, SLC10A7, SLC12A3, SLC12A7, SLC13A4, SLC16A4,
SLC16A6, SLC17A1, SLC17A2, SLC17A3, SLC17A5, SLC17A7, SLC1A1, SLC1A4, SLC22A15, SLC22A16, SLC22A2, SLC25A1, SLC25A18, SLC25A23, SLC25A31, SLC25A41, SLC25A51, SLC26A3, SLC26A6, SLC26A7, SLC27A1, SLC27A6, SLC29A3, SLC2A10, SLC2A11,
SLC2A12, SLC2A13, SLC2A14, SLC2A3, SLC2A4, SLC30A2, SLC33A1, SLC34A2, SLC35E2A, SLC37A1, SLC37A2, SLC38A4, SLC39A12, SLC39A2, SLC44A5, SLC45A1, SLC46A2, SLC46A3, SLC4A8, SLC52A1, SLC5A1, SLC5A10, SLC5A3, SLC5A4, SLC67A1,
SLC6A10P, SLC6A12, SLC6A16, SLC6A4, SLC6A6, SLC7A13, SLC7A9, SLC9B1P1, SLC9B1P2, SLCO1B1, SLCO4A1, SLCO4C1, SLFN5, SLIRP-OT1, SLITRK1, SLX4IP, SMCHD1, SMG1P2, SMIM14, SMIM43, SMOC2, SMPDL3A, SMTNL1, SMTNL2, SMYD1,
SNAI1, SNCB, SNCG, SNED1, SNORD114-10, SNTB1, SNTN, SNX29, SNX32, SNX9, SOAT2, SOBP, SORBS2, SORCS3, SOS2, SOST, SOSTDC1, SOX1, SOX13, SOX18, SOX5, SOX9, SPACA3, SPATA18, SPATA20,
SPATA3, SPATA31H1, SPATA41, SPATA6, SPATA6L, SPATA9, SPDEF, SPDYA, SPEM2, SPIC, SPINK5, SPINK7, SPIRE1, SPMIP2, SPMIP4, SPMIP6, SPNS2, SPO11, SPP1, SPPL2C, SPRR2G, SPRR3, SPSB1, SPTB, SPTBN5,
SQLE, SREBF2, SRGAP2C, SRL, SRPK3, SRRM2-AS1, SRRM3, SRSF12, SSPN, ST14, ST3GAL5, ST6GAL1, ST6GALNAC1, ST8SIA4, STARD5, STARD6, STAT2, STOX1, STX19, STX1A, SULT1C2, SULT2A1, SUSD3, SVIL, SWT1,
SYCP2L, SYN1, SYN2, SYNE3, SYNGR3, SYNPO2, SYNPR, SYP, SYT12, SYT14, SYT17, SYT5, SYTL1, TAAR2, TAC4, TACC2, TACR2, TACR3, TACSTD2, TAF1, TAFAZZIN, TAMALIN, TAPT1, TBATA, TBC1D17,
TBC1D22A, TBC1D22B, TBC1D27P, TBC1D28, TBC1D8, TBC1D8B, TBCK, TBKBP1, TBX15, TBX19, TBX22, TBX5, TBXAS1, TCEA3, TCEAL7, TCIM, TCP11L2, TDRD5, TEAD2, TECPR1, TECTB, TEKT1, TEKT3, TEKT4, TEKT4P2,
TENM4, TENT5C, TERB1, TERT, TESPA1, TET2, TEX101, TEX13B, TEX36, TEX38, TEX55, TEX56P, TF, TFAP2B, TFAP4, TFE3, TFF2, TFPI, TGFB2, TGFBR2, TGIF2LX, TGIF2LY, THAP3, THBD, THBS3,
THEMIS2, TIGD3, TJP3, TK2, TKTL1, TLE4, TLL1, TLNRD1, TLR1, TLR2, TLR4, TLX3, TM7SF2, TMC6, TMC8, TMCC2, TMEFF2, TMEM120A, TMEM130, TMEM132C, TMEM135, TMEM140, TMEM154, TMEM163, TMEM170B,
TMEM178A, TMEM181, TMEM190, TMEM217, TMEM239, TMEM25, TMEM45B, TMEM53, TMEM63B, TMEM86B, TMEM8B, TMEM91, TMOD2, TMOD4, TMPRSS11D, TMPRSS12, TMPRSS13, TMTC2, TNC, TNFRSF9, TNFSF9, TNNC1, TNNI1, TNNI3K, TNNT2,
TNS1, TNS2, TNS4, TOGARAM2, TOR1AIP2, TOX2, TP53AIP1, TP53INP1, TPD52L1, TPO, TPPP3, TPT1-AS1, TPTE2P6, TRANK1, TRARG1, TRAV12-2, TRAV22, TRAV23DV6, TRAV39, TRAV6, TRAV9-2, TRBV7-3, TRDC, TRDN, TREH,
TREML3P, TRERF1, TRIM22, TRIM29, TRIM3, TRIM40, TRIM50, TRIM63, TRIM69, TRIM73, TRIM74, TRMT9B, TRPC5OS, TRPM4, TRPM8, TRPV4, TSC22D3, TSHR, TSLP, TSNARE1, TSPAN15, TSPOAP1, TSPYL2, TSTD1, TSTD2,
TTC21A, TTC23L, TTC29, TTC3, TTC39A, TTC39B, TTC3P1, TTC6, TTLL1, TTLL13, TTLL5, TTYH2, TUBA8, TUBGCP6, TULP3, TULP4, TVP23A, TVP23C, TWF1P1, UBD, UBE4B, UBN1, UBR2, UBXN7, UCMA,
UGCG, UGDH, UGGT1, UGT2B17, UGT2B4, UHMK1, UHRF2, ULK2, UMAD1, UNC13D, UNC5C, UNC5CL, UNC93B1, USF2, USH1C, USH2A, USO1, USP29, USP44, UST, UTS2, UVSSA, VAMP5, VANGL2, VASH1,
VASN, VAT1, VAT1L, VEGFD, VILL, VIP, VLDLR, VMO1, VN1R1, VNN2, VPREB3, VPS13B, VPS16, VPS26C, VPS39, VPS9D1, VSTM2L, VTCN1, VTN, VWA7, WASF4P, WBP1, WBP1L, WBP2, WBP2NL,
WDFY4, WDR19, WDR59, WDR86, WFDC11, WFDC3, WFIKKN1, WHRN, WIF1, WNT10B, WNT3, WNT7B, WNT9A, WWTR1, XAF1, XIRP1, XIRP2, XKR4, XKR6, XKRX, XRN1, XRRA1, YBX2, YPEL3, YPEL5,
Y_RNA, ZBED2, ZBTB1, ZBTB10, ZBTB32, ZBTB44-DT, ZBTB7C, ZC3H11A, ZC3H11B, ZC3H11C, ZC3H12A, ZCCHC13, ZCWPW2, ZDHHC11, ZDHHC14, ZDHHC15, ZDHHC19, ZDHHC20, ZEB1, ZFAND3, ZFP2, ZFP28, ZFP3, ZFP41, ZFP57,
ZFP69, ZFYVE1, ZFYVE28, ZG16B, ZKSCAN2, ZMAT1, ZNF135, ZNF148, ZNF157, ZNF175, ZNF195, ZNF221, ZNF251, ZNF252P, ZNF280D, ZNF322P1, ZNF334, ZNF341, ZNF37A, ZNF442, ZNF460, ZNF461, ZNF467, ZNF474, ZNF518A,
ZNF558, ZNF563, ZNF568, ZNF572, ZNF579, ZNF585B, ZNF597, ZNF598, ZNF605, ZNF609, ZNF654, ZNF660, ZNF711, ZNF747, ZNF76, ZNF771, ZNF800, ZNF804B, ZNF821, ZNF827, ZNF83, ZNF843, ZNF862, ZPBP, ZPBP2,
ZPLD1, ZSCAN23

Targets supported by Microarrays, PAR-CLIP (213):
ABCA7, ABHD4, ACOT8, ACSL3, AFDN, AFF4, AGPAT4, AHNAK, ANKIB1, ANXA11, APOBEC3C, ARHGAP27, ARHGEF2, ARHGEF4, ARL5B, ATOSA, ATP2B4, B4GALT5, BBX, BCL7A, BMP2, BPTF, CACNB3, CCDC186, CCDC88C,
CCNG2, CCSAP, CCSER2, CD46, CD9, CDC42BPA, CDC42EP4, CDK19, CDKN1A, CELSR3, CHAC1, CLCN3, CLDN4, CLMN, COPA, COPG1, CORO2B, CPEB2, CPEB4, CTDSP2, CTNND1, CYP51A1, DCAF5, DCP2, DDIT3,
DDR1, DENND3, DHCR7, DNAAF3, DNAJB14, DNAJC3, DNMBP, DNMT3B, DYRK1A, ECE1, EGFR, EHF, ERC1, EXTL3, FADS2, FAM219B, FHIP1B, FNDC3B, G6PD, GABARAPL1, GCH1, GDF15, GLG1, GOLGA8B, GREB1,
GULP1, GXYLT1, H6PD, HIPK3, HMGB3, HMOX1, HSP90B1, HSPA5, HSPG2, HYOU1, IGF2BP2, IRAK2, ITGB4, JMY, JUND, JUP, KDM6B, KLF9, KLHL11, KMT2C, L1CAM, LAMA5, LCOR, LDLR, LIFR,
LMTK2, LPCAT1, LRRC41, LRRC8A, LRRN1, LZTS2, MACF1, MAFF, MAL2, MARF1, MED24, MFGE8, MGA, MKNK2, MLXIP, MN1, MOB3A, MTA2, MXD4, MYC, MYO9B, NAB2, NDRG1, NFAT5, NKTR,
NLRP10, NOS3, NPAS2, NPR3, NR4A1, NUMA1, NUMB, NUP210, OCLN, OSBP, PCMTD1, PDP1, PER1, PHF8, PIK3C2A, PIM1, PLCD3, PLPP3, PLXND1, PNPLA6, PPP1R10, PPP2R5A, PXDC1, RAB5B, RBL2,
RGS16, RHBDF2, SAT1, SCD, SCN1B, SEC24C, SEC61A1, SEL1L3, SESN3, SH2D3A, SHROOM3, SLC38A2, SLC44A2, SLC6A9, SLC9A7, SLPI, SMAD3, SMG1, SNAP91, SOX4, SPRY4, SPTBN2, SQSTM1, SREBF1, SRGAP1,
STAT6, SYT1, SYVN1, TAF8, TBL1X, THSD4, TIAM1, TIMP3, TMCC3, TMEM198, TMEM41B, TMEM94, TNFAIP2, TNFRSF10D, TNKS2, TPCN1, TRAFD1, TRIB1, TRIB3, TRIM8, TRIM9, TSC1, TSPAN5, TUT7, ULK1,
URB1, VEGFA, VPS8, WASHC4, ZBTB20, ZBTB7B, ZER1, ZMIZ1, ZNF292, ZNF503, ZNF641, ZNF678, ZSCAN31

Targets supported by Microarrays, qCLASH (1):
- LRATD2 (LRAT domain containing 2)

Targets supported by PAR-CLIP (1724):
ZFC3H1, RNF10, TRIM35, NCOA6, DOT1L, INO80D, QKI, GCN1, NACC1, MIER2, LGR4, ZBTB5, ZNFX1, STIMATE, CEP104, BTG1, CDK2, PHF20, NOPCHAP1, ERI2, RNF167, PARK7, TBC1D10B, MAP3K4, VMA22,
WWC2, ATF5, COTL1, REEP5, RNMT, SKIC2, MRPL38, RBM17, IFRD1, TCF3, KIAA2013, ZC3H7B, CCL2, DGKD, NDUFC2, DPM1, PEX26, HSDL1, ASIC1, TNPO2, AHDC1, USP22, FBXL3, PSMD3, PIGU,
VARS1, TSLIG3B, KHDRBS1, ZMYM3, LAMB2, PMP22, PROSER2, TOP1, TMEM39A, RIC8A, SCAND1, NR3C1, CLDN6, DSG2, F3, RPLP2, VIRMA, SLC39A1, PIEZO1, TFRC, SMARCA5, FUT1, UBN2, ZCCHC10, SETD5,
TMED10, PAK6, CSNK2A2, STAT1, TOMM22, RUBCN, GCHFR, MPLKIP, CBL, ATF7IP, RPF1, ZNF507, SLC35A2, UBR1, CDC50A, STMP1, GID8, ACD, PHRF1, DOLPP1, SF1, ZBED4, TMX2, EIF1, MAPK1IP1L,
GFM2, MYBBP1A, MAX, STRAP, SESTD1, CTDSPL2, SMN2, THBS1, UBA3, HNRNPU, FAM111A, NCLN, TXNRD1, FBXO28, BACE1, HMG20B, ESCO2, TGOLN2, NPEPPS, PNMA8C, RNF126, PCMTD2, EPHX1, AEN, SDR39U1,
RERE, ATP6AP1, HTT, THOC5, RUVBL2, MT1E, ELOA, COPZ1, AP5Z1, EVI5, CFAP45, PSAT1, MRPS5, PHC2, EIF3B, PSME3, ALS2, ADNP2, ARFIP2, NOTCH2, MARCHF2, SLC25A3, TMEM250, ADPRHL1, NEU3,
GSS, ZNF224, FAM222B, TLR5, TSFM, CXADR, ERBIN, URGCP, ADGRL3, PIKFYVE, SREK1IP1, LDB1, AGRN, MPDU1, RDX, ST6GALNAC4, TRIM41, PELI1, MPHOSPH9, GNG12, MRI1, AMOTL2, BSCL2, MGAT5, ETNK1,
RBM15, CHSY1, TRAM2, JMJD1C, TBC1D9B, EIF3I, RPS6, CRAT, CCNL1, SCAI, ABHD14B, NSDHL, PPCS, ZZEF1, OST4, ZNF282, THOC3, FLNB, UBR5, MCM2, PAPPA, SLC7A5, CSNK1E, IPO8, GNA13,
MSANTD2, PTCD1, DUSP1, PPP1R15A, UBE2W, YY1AP1, NPR2, ATXN7L3B, SEMA7A, PIGC, CASP7, SLC3A2, LRRC47, YTHDF2, RPL37A, H2BC21, EXOC7, TMEM183A, ARIH2, SPRING1, RNF145, TPP2, CACNA1H, BPGM, TESK1,
NCAPH, ACTL6A, SYNPO, IPO11, PSMD2, CBFB, SH3KBP1, GIGYF1, EFHD2, RNF169, HOXB9, CASP8AP2, IFI30, SNRNP200, BRCA2, METTL25B, SPEN, DPP7, C6orf47, CEP72, SUSD2, ZNF526, TSR3, FHDC1, FXR2,
AEBP2, WWP2, IFT20, HIGD2A, DNAJA1, NSUN5, PPP4R1, ODC1, EDIL3, DGKH, ECHS1, RNF139, GPHN, VPS18, DDHD1, PPIL1, DCAF7, PKD1, TRIM26, LRRC8D, KHDC4, GTF3C2, ITPA, XRCC5, ARL1,
DDX6, ZSWIM8, PITRM1, H2BC7, RO60, PARPBP, MINK1, USP45, TBC1D14, ISL1, MTMR14, GPAM, PGM3, KCTD9, SLC16A1, CREBBP, AGPAT5, H1-4, EIF5B, FRYL, CENPU, PDCD11, CSTB, IQGAP3, SLC67A2,
CNIH1, ZNF574, ARHGEF12, BAZ1B, WDR44, ABL1, SYNCRIP, AP3S2, ITPR3, RBM33, HGS, TM2D2, ELF1, PPP6R3, AMMECR1L, C21orf91, PTBP3, SMAD7, SAMD5, FOXK1, BAZ2A, SNX3, ENSG00000267748, RAP1GAP2, TRIAP1,
PRKAR2A, PPP1R13L, PITPNA, POLR1A, HNRNPDL, BAG3, MRPL22, PRAG1, GEN1, ELF3, RRP36, SPINDOC, TADA2B, RBM19, CTNNB1, CIZ1, UBE2G2, ENTPD6, PLIN3, MED26, CCN1, CASK, MRPS2, TAOK2, SEC22C,
SS18, HNRNPM, RMC1, ZFP36L1, ATXN7L1, DHX34, FHOD3, RNF6, PDXK, CLINT1, TP53I11, PHACTR2, RPL22, RUVBL1, FBXL18, CAP1, RETREG3, ANKRD40, SCYL1, GUCY1A1, SLC38A7, MRPS33, POLA2, IQCE, ZSCAN9,
HECW2, SRGN, WDR33, CD74, TENT4A, ATG101, SECTM1, ZNF134, EIF3M, WSB2, PAQR3, ZNF75A, ENO1, HPS1, SLC37A3, ULK3, PVR, TARDBP, ORC6, MKLN1, SLC25A25, CHERP, KLHL42, CCP110, CRYBG1,
MAST2, ASPH, NCBP2AS2, PTP4A2, PUM2, LRRC61, ASPHD1, PPP2R5D, ADGRL1, DDX24, KIAA0513, WDFY1, KPNA4, BRWD1, SMG5, RPL23, AK2, ATP13A3, NMT1, THRAP3, DPH2, SLC22A17, MFAP3, DNMT3A, NPAT,
PTPN23, FANCF, WDFY3, GCOM1, DICER1, EPS15L1, DUSP4, ANAPC7, CRTAP, PRPF4, TM9SF4, MYO1C, PHF19, PRDX1, RPS6KA5, MBD4, GNPDA1, ADNP, C19orf47, RHOF, AGPAT1, TMED7, DBNDD1, PIK3R4, CD55,
AZIN1, ARPC5, MRPL49, TAF2, DNASE1L1, ASB7, STAG1, GPRC5A, SYNGR2, RER1, VAPA, PPP2CB, ZNF142, PPP2R1A, ZNF749, PHB1, CNOT4, TMED4, CAAP1, AMER1, TXNL1, TBL3, ELFN2, GON4L, ZNF714,
SHANK3, MAP1B, CDK6, HAUS2, NUAK1, NAV3, MDC1, AAGAB, DDB1, CANT1, PNN, MAP3K9, BCORL1, PARP1, MEX3B, LARP4, CACUL1, TSC2, TSN, CLU, TMBIM6, ZC3H13, ZNF462, QARS1, RPL15,
CDC42EP3, KMT2D, NOP9, POLR2B, ZDHHC3, SCAMP2, SMURF2, RTTN, CNIH4, SETD1B, FOCAD, TOR1B, PDCD6, MIOS, SF3B3, SKI, STAMBP, EFTUD2, ARL2, EIF4G1, ELL2, GALK2, CRK, ATG2A, IGBP1,
NAV1, FZD6, ACADVL, RGS2, YWHAG, QNG1, MPZL2, UBAC2, MDM2, VGLL4, TGM2, SAR1B, NR1D2, SSR2, SNN, STK24, CYREN, MKI67, ARID1A, BIRC3, RNF216, PIGO, DUSP2, ZBTB35, PPP1CC,
GAD2, ASPM, SPTY2D1, ZNF431, SETD2, EAPP, G3BP1, NF2, ZXDB, ZNF3, SNRPD3, ANKRD52, RTN4RL2, FBXL20, VPS51, MTF2, HIVEP1, MAGEA1, HNRNPF, COMMD7, VAMP2, CD44, ALDH9A1, TMEM79, DNMT1,
USP37, UPF2, UBXN2B, NUP98, MRRF, TYW2, UBE2R2, ZFP36, RAB11FIP2, CCNT2, CHEK1, BRD8, TMSB10, WASL, RCN2, FBXO41, HIPK1, PRPS1, MTCL2, GOSR2, DEDD, POU2F1, TECR, NDUFB2, SMIM13,
ZNF227, CRCP, TRIO, FZD4, SHC1, VPS13C, GNPNAT1, HDAC8, EMC8, LAMA3, SNRPB2, COLGALT1, TEAD1, FOXK2, LYRM2, CCDC6, LY75, UBAP1, CHCHD7, SNRPN, ALG8, ADO, ME1, ZC3HAV1, ECHDC1,
PPP6C, SEC24B, PLEKHM2, INSM1, AREL1, EDC3, GRPEL2, GAB1, NARS1, WDR43, LANCL1, CRKL, TROAP, CMTM7, SUPT4H1, PPARGC1B, TNRC6C, TRIM23, HIF1A, ACTG1, UCK2, SLC29A2, NKX2-8, CD81, RAB1B,
BRD4, GRAMD1A, H2AC13, CDH1, LRP3, RND3, MGAT1, SHKBP1, SNRNP70, POMGNT2, PPP4R3B, TMEM41A, UBE3C, IRGQ, PFKFB3, PPIF, H3-3B, POLI, MAPKAP1, FASN, BLOC1S3, KIF7, RNF40, TUBA4A, REV3L,
PIAS4, ZNF267, NPC2, ATG4A, ATR, COMMD4, M6PR, EIF4H, CCNE2, CD109, MRTO4, WDR48, FOXN2, ATP1A1, ATP5F1B, USP12, H2AZ1, MMADHC, MAGEA3, GLA, TLCD3A, TIMP2, NOTCH1, ADGRE5, TMEM229B,
MAP2K7, ABCF2, ARFIP1, UBE3A, TPRA1, NDE1, ARHGAP11A, ARAP1, ERVK3-1, HIVEP3, CAV2, TRIM71, CA13, EOLA1, FLVCR1, SCO1, ERLIN2, GSTCD, NR2C1, NECTIN1, RBM39, BACE2, TOPBP1, SART3, ALG3,
RABEP1, PDIA3, ATOX1, GDI1, PHTF2, ABCB8, GBE1, SUN2, DSCC1, R3HCC1L, LARP1, STARD7, OGT, RAB5C, PIP4K2B, H2BC15, CCDC124, ANP32E, GNAS, MCL1, LOC128125822, TMEM258, SENP5, ZNF24, EEF1G,
ARPP19, BIRC6, GALNT10, ARPC5L, RPLP0, FRAS1, FAM20B, PRICKLE1, BAG6, PAFAH1B3, ADPGK, RTL6, SPRED2, ANKRD33B, HELZ, ZNF394, MED19, SACK1H, CERS2, MRPL52, RC3H1, VKORC1, IL6R, PLEKHB2, TCF20,
PTMS, IFIT2, ZNF217, OIP5, MAVS, SLIRP, STK25, BZW1, SRSF11, C1orf74, CKB, CHMP7, PNISR, DRAP1, MFAP1, STK40, OASL, SSR1, BRD2, NXN, DNAJB1, FKBP4, PI4KA, MRPL35, SLC41A1,
FAM50A, DCUN1D4, FSD1, SLC35E1, H3C8, IFRD2, RIMOC1, SEPTIN2, SHPRH, ARRB2, TMEM185B, ERBB3, SUMF2, TMEM219, ZCCHC2, RMDN3, SENP3, TRNP1, NOLC1, ACOX1, VPS4A, CUTC, EIF2S2, C11orf58, RACK1,
PIP5K1A, GCLM, SSH1, RAB15, B4GALT3, HNRNPK, DUSP26, PHF13, DYNC2H1, APOL6, ID3, MED15, SAMD1, PCNX3, TRAF6, DAXX, NFIC, TACC3, RBM22, TAP1, MAT2B, ARFGEF1, DLX2, BOP1, IRX4,
POLE2, MEGF8, MXD3, RTF1, LDHB, LYRM9, ATXN7L3, GRINA, VANGL1, AK4, DMTF1, EIF4A1, SOCS5, ZMAT3, PARP16, CIC, ANXA3, ASPRV1, CES2, KLHL21, HELZ2, ATP5F1A, BRI3BP, RNF24, TCF7L2,
SDHD, FAM241A, YAP1, GOSR1, ECHDC3, SKP1, IFFO2, AKAP8L, ZNF121, HINT1, INHBA, ZNF646, CLTC, UBAP2L, SUGP2, TNRC6B, EHD1, GSTM3, NEURL4, COPS3, ALG10B, NUAK2, CTNNA1, ARAP3, HR,
TMEM145, IER3, TMEM234, MED1, CIAPIN1, IRS2, FAAP100, CD24, DCAF8, MARVELD1, PPIA, ATP13A2, PIGK, MCM6, CCDC47, CAPN2, MT-CYB, PRMT5, PTGFRN, SLC4A2, EXT2, HSPA9, B4GALNT3, LSM1, RPN2,
DEGS1, MAP3K2, NDUFV1, NFE2L1, TSR2, C17orf75, ZNF644, TBP, NHEJ1, HNRNPA1, RNPS1, TPBG, GLYR1, NUP85, PIGT, AKAP12, ZSCAN29, ARL8A, TPT1, CREB1, LAMP2, RASSF10, UBTD2, PSME4, ZNF316,
MTHFD2, ZBTB39, FAU, UPF1, ITGA6, PPP2R1B, CELSR2, SOCS7, CCNDBP1, ANTXR1, PTAR1, NPLOC4, SFSWAP, REXO1, SCAMP5, ATL3, HSBP1, STXBP3, CTTNBP2NL, PDHX, TMEM147, DPF2, FAM91A1, BAX, MCM7,
CENPF, MEX3C, ZNF689, H2AC6, PLPP5, ILF2, SIMC1, SRP68, CCDC77, WDR5, TARS2, BUB3, CHD3, MEAK7, FBRS, SDHB, FARS2, KHSRP, ASNS, EPB41L5, ZNF16, PRKAB2, GLOD4, GAK, RIC1,
MED16, RPN1, H2BC17, SGPP1, DAGLB, APOOL, NRBP1, RINT1, SBF1, PRKAR1A, PTDSS1, CCNT1, REEP4, NDUFC1, EIF4EBP2, LTBP3, ZFHX4, PRPF39, PLAGL2, KDM5C, ARMC5, GAS2L1, AQP9, NIBAN2, CDC25B,
SLC61A1, ZNF212, UNC5B, SSRP1, INIP, GRK2, TJP1, RAB30, SPEG, CDYL, ZC3H18, LMNB1, AP3M1, CCDC85C, GDI2, NUS1, UBE2V2, CLPP, USP31, MLLT6, PITPNM3, PTPRF, GTF3C5, TUBA1C, BRAF,
ZFP62, DDX10, PEDS1-UBE2V1, AKAP8, CCT7, SACK1D, DHX40, PIK3R2, ZNF395, TSPAN17, ASXL1, PEDS1, ATXN1L, WFS1, KIAA0040, MYORG, ASNSD1, SEC23IP, PRAME, KRTCAP3, RNF114, RAB11B, FHIP2A, MYL12A, HHIPL2,
NET1, CAPNS1, MED13L, RBIS, HAS3, MAP2K3, MBTD1, RHOA, OTUD5, PPP2CA, C1D, PRUNE1, EPHA2, DAD1, FEM1C, BMP2K, OTUD7B, SCAF8, IGHMBP2, RPTOR, DHX8, TOR1AIP1, TMEM259, NOVA2, PHLDA1,
ATP1B3, H3C6, LRCH4, TOP2A, TUBB2A, MYO18A, CAPN1, MYCBP2, WNK1, KCTD2, ARCN1, DSC3, NFIX, CHD4, TUBB, RTL5, NUDT3, METTL14, GMEB1, UBA2, STAU2, ZFP36L2, TADA1, PALLD, CDCA3,
FAM120A, TUBA1B, SMPD1, EIF2S1, RHOU, ADAMTS15, CDC5L, SLC1A5, DTX3, STAG2, SGTA, ACTR1A, SIX4, SLC35F6, CERT1, MPI, RNF4, GATA2, C11orf68, BRPF3, CD151, RXRA, LBR, TPR, SLC16A3,
SNAPC2, BAP1, RNF11, RPL7L1, RPL35A, RHOBTB2, CLDN12, MYO1E, PATL1, GK5, OSTM1, SLC25A33, IFITM3, ENSG00000241489, HASPIN, FSTL5, DGAT1, DLG5, KCTD20, RAI1, STRIP2, DPAGT1, TMEM18, ANP32B, DSN1,
UBR4, TBL1XR1, ACIN1, CCND1, FAM168B, PI4K2A, CALHM2, SETD3, URB2, RANGRF, NUP160, ARHGEF40, JKAMP, FYTTD1, AK6, YY1, B4GALT1, NETO2, PRKDC, TRAPPC10, CD4, RYBP, SRI, TPX2, NFATC3,
POLR2D, CAPZB, HOXA5, AKAP11, DCAF1, UBE2Q2, TRIP10, UBIAD1, SESN1, EIF3H, RHOG, RPL13A, DDX54, PARS2, TMCO1, NELFB, SRSF2, EAF1, GRAMD4, ENSG00000285404, SLC39A10, S100A10, NUCKS1, CALU, DCAF12,
SERTAD2, WBP11, GGH, TRIP11, SLC25A28, ARPC1A, H2AC11, NRAS, KLHL36, WNK2, U2AF2, VRK2, MT-ND4, PCF11, PSIP1, ETV3, FAF2, NKIRAS2, FHOD1, C2CD2, RPS6KC1, EP300, COL1A1, HOMER1, SOX11,
DVL3, PABPN1, SLC39A14, EPRS1, ODF2, VPS13D, CRTC2, TRA2A, POMT1, C1orf52, DHX33, CDC42EP2, SORL1, SRPRA, TMEM64, CDC27, RBMX, NKX3-1, WDR74, FSCN1, DHX9, SLC29A1, PHAF1, IMP4, PBX2,
TMEM178B, GRIN2C, PPP2R5B, IKZF4, CD70, MACO1, SUN1, CDCA5, ADARB1, MED12, S100A16, PTPRC, SLC30A1, RCBTB1, SLC7A1, FBXO21, CPD, TLN1, ZNF704, PHB2, ATG9A, XPO5, SYS1, SURF4, SLC25A22,
INSR, STARD3, CSNK1G1, ABR, RSBN1L, CBX6, PTPMT1, MSN, CTBP1, RPL28, FBXO30, ELOVL1, ADGRG6, GBF1, PLOD1, PPIE, YLPM1, MYH14, SYNJ2BP, DENND5A, RAB2A, GDE1, HMGXB3, SRCAP, METTL16,
CDC42BPB, KDM2A, DNAJC5, HSP90AB1, SERF2, MEF2D, PEX6, SYAP1, SUPT6H, TAX1BP3, EP400, TWSG1, NUP188, CRYBG3, CDC25A, PALS2, CCT6A, GLRX2, SRRM2, PLXNB2, TRAF7, SAMD9, MICAL3, YWHAQ, APOLD1,
CWC15, CALM3, SEMA6A, CCL5, ARF1, ANGEL1, ARID3A, GNB1, PRR19, JPH3, CDCA2, ZNF740, TRIM39-RPP21, NIPSNAP2, JAGN1, TTI1, ENSG00000282988, FAM107B, CXCL5, INO80B, AFF1, DDX39A, FLNA, MPP2, CDK12,
CCDC14, KLHL18, RPS29, NELFA, ANLN, FTO, CLUH, HMCES, ATP5MC2, ATP5MG, CFL1, SRSF4, SETD1A, POLDIP3, SCAMP3, DPM2, RTN4, OVOL1, CDK10, B2M, NBEAL2, C12orf76, PANX1, MYPOP, SRF,
PAN2, EHD4, ALCAM, MAML1, INTS1, PITPNM1, PPP6R1, ADAM9, MAZ, NOP14, SNX19, PMEPA1, MAP2K4, HIPK2, SNX11, MAP7D1, FTL, TFG, TLE3, SKIC8, HNRNPA2B1, RAB11FIP5, TFDP1, MEPCE, DIDO1,
HNRNPL, CNPPD1, CLPTM1, SMIM7, ZC3H14, SLC10A3, NCOR2, LATS2, FSTL3, CSNK1D, AFF3, WLS, ENSG00000284292, JPT1, GRIN2B, RPL9, KLF6, PDP2, CDCA8, OXA1L, CHAC2, MMGT1, POLR2E, DPP3, POP7,
PPP1R9B, YAF2, ZMYM4, AIMP1, COX14, F2RL1, DRG1, TMEM33, NUP155, KIF18B, EPOP, DYNLL2, CRTC3, KHDC1, CDS2, HIST1H3B, SLC35B2, RELCH, EIF2A, PDLIM1, TMEM184A, SSB, NOP58, MGAT4B, CDC37L1,
PRP4K, TLE1, SH2B1, BICD2, PRC1, H1-0, MLX, XPOT, SGO1, ZKSCAN1, PRPF3, UFL1, TJAP1, PHLDB2, RLF, TOX3, EIF4G2, CAV1, SIPA1L3, DGCR2, KLHL33, CENPI, TNS3, ENSA, STC2,
MSH6, TMEM127, RPL27, MRPL9, GRAMD1B, ALYREF, PCTP, ARLN, CCNI, SDC1, ERP44, INCENP, CHD8, SEC61B, MADD, PPME1, GPN1, KRT81, PRKAG1, BMF, ATG4C, FHL2, SCMH1, NAP1L1, NOCT,
QPCTL, CERS5, USP46, QSER1, AFG2B, GATAD2A, CBX5, RPSA, CHMP1B, POLD3, TSPAN9, STK17A, NEK4, MVP, ANXA2, MYNN, HACD2, PLEC, INTS2, DOCK5, E2F7, PPM1F, FXR1, LGSN, MCCC2,
FGD4, GTPBP1, EFR3A, MIDEAS, CAD, LIN54, USP11, TUBB6, KLHL20, LENG8, RAD23B, SLC25A16, SON, ACVR2A, PTDSS2, NOL6, STT3B, CHCHD2, EPCAM, SNRPB, PSMD11, LOC128125816, ARHGEF19, GADD45GIP1, HM13,
MBD3, MED9, GAN, SYT7, SNPH, AMOTL1, CAVIN1, KIFBP, CD164, MAN1B1, PRIM2, CHMP5, FN1, COPS2, UBE2Q1, PRRC2A, RABGAP1, NAT10, CSTF2T, AMFR, POLR1B, METTL3, TFAP2A, CREBZF, RC3H2,
KMT5A, ZDHHC16, KCNK1, C2CD2L, HOXB3, TMPPE, HNRNPH1, STX6, TMEM11, TOB1, PHF23, TEF, TMEM43, NUFIP1, PEX19, SUV39H2, SWI5, RIF1, KBTBD2, FEN1, LMNA, SRPRB, GORASP1, ABCA2, RBM26,
MROH6, GNB4, KLF16, CEP43, TMEM179B, FANCA, FBXO42, LCMT1, TEX261, XRCC6, VKORC1L1, LSM8, MKRN1, NCEH1, HOXA13, C2orf68, FZD2, GTF3C1, YTHDF3, ZNF207, NFKB1, GART, SEC16A, RRP12, FLII,
PLAU, BEGAIN, EHD2, TENT5A, LPP, KANSL3, H2BC5, FURIN, MON1A, CCAR2, NISCH, IAH1, TTYH3, SLC23A2, MYOF, PSME2, CEP192, UNG, LAMTOR5, BACC1, PRDX6, H2BC13, CNST, TMC4, TXNIP,
TP53RK, RBM20, SLC4A1AP, PDCD7, SSR3, KDM1A, MLEC, FDXR, EEF2, ELP5, DIAPH1, CPNE1, CKMT1A, GANAB, DNAJC9, FHIP2B, VPS37B, FBXL19, ADIPOR2, RAB5IF, TSPAN14, CHFR, USP9X, SMAGP, ANKRD17,
PFDN1, DRC4, ARHGEF11, EIF5A, MEF2C, FYCO1, MED17, CLCC1, HRAS, RRAGD, SF3A1, LAMTOR1, CDK1, GPAA1, PRR14L, ALDH1A3, PCGF5, KDM3B, RCE1, SORBS3, FBL, EIF3D, IMPDH2, HSD17B12

Targets supported by PAR-CLIP, Western Blot (1):
- ID4 (inhibitor of DNA binding 4)

Targets supported by PAR-CLIP, qCLASH (1):
- DDX5 (DEAD-box helicase 5)

Targets supported by qCLASH (4):
- SLC35F5 (solute carrier family 35 member F5)
- STAM (signal transducing adaptor molecule)
- TES (testin LIM domain protein)
- ZNF286A (zinc finger protein 286A)
